Oligodontia
Homo sapiens, DisGeNET, all sources

UMLS: C4082304
Class: Congenital Abnormality

Score 0.3 or more (12):
EDA, MSX1, PAX9, AXIN2, WNT10A, LRP6, WNT10B, EDARADD, FGFR1, IRF6, TGFA, SUMO1

Score 0.1 to 0.3 (35):
POLR3GL LTBP3 POLR3A KREMEN1 ATP6V1B2 CACNA1S DVL1 DVL3 FLNA FZD2 HNRNPK KCNJ2 PIK3C2A RPS6KA3 SH3BP2 WNT5A TP63 CLDN1 HUWE1 CHSY1 CEP152 SATB2 NOL11 AUTS2 FOXP1
ANKRD11 SLC25A24 BCOR POLR3B ARHGAP15 PORCN BCL11B PPP1R15B CCBE1 UBR1

Score below 0.1, mostly text-mined (15):
EDAR, BMP2, BMP4, DSP, EPHB2, GLI3, KRT17, LRP5, PITX2, MAPK1, IKBKG, HAND2, GJB6, SMOC2, GREM2
